GO term: TAP complex binding
Species: Homo sapiens
Database: Gene Ontology annotations
Description: Binding to a TAP complex.
Identifier: GO:0062061
Parent terms: is a protein-containing complex binding
Aspect: molecular function
Evidence codes: IBA biological aspect of ancestor; IDA direct assay

Genes annotated directly (3):
- TAPBP (TAP binding protein): enables, IDA PMID:17947644; IBA
- HLA-A (major histocompatibility complex, class I, A): enables, IDA PMID:8630735
- TAPBPL (TAP binding protein like): enables, IBA
